# GLIS3 (GLIS family zinc finger 3)

Organism: Homo sapiens
Source: ChEA3 tissue library, upper GI
Content: genes co-expressed with the factor in samples of this tissue

Co-expressed genes (300):
NRAP, IGFN1, PHF24, PLEKHG1, FLVCR2, TXNDC2, LRRC77P, LMOD2, ITGBL1, SIX5, AC136612.1, BET1L, UBA52P8, ANXA7, ADAM20P1, RP11-43F13.1, RP3-399J4.2, SLC12A1, RP5-1022E24.6, FDPSP8, TXNL4B, RPL30P4, SCRT2, CNOT7P2, MTCYBP4,
NUDT7, UCHL3, RALGPS1, NPM1P18, SUCLA2P1, SLC5A1, RP11-667F9.1, NPFFR2, AC108059.1, IGHV3-73, TFF3, RP11-560I19.2, BTBD10P2, RPL12P30, AL132640.1, SIGLEC14, ANP32BP3, RPS27P27, RP4-673D20.6, KIF28P, ZNF675, ELOA, PTMAP2, RP11-256K7.1, FEZF1,
CCDC9B, SMG1P2, USP12, FAM86EP, RP11-571F15.2, AL078584.1, CPPED1, RP11-356O24.1, RP4-604A21.1, THBS3, AC073135.8, CICP6, VEPH1, SLC28A3, PRL, RP11-65B7.2, RP1-152L7.8, RFPL3S, ANKRD18DP, RPL26P30, TTC12, CTD-2014B16.2, RPL23AP11, TMED7-TICAM2, TRIM56,
TEKT3, RP11-393I2.2, TCN2, PDGFC, OR7E46P, FER1L5, MDM2, FAAH2, RPL30P12, ZNF8-ERVK3-1, RP11-234N17.1, FDPS, RP11-795F19.5, HSD17B6, AC093107.7, PPP1R36, MICAL2, H2BC12, KLRC4-KLRK1, BEND3P1, FTCDNL1, RPL7P50, OR7E29P, ANKFN1, FAM91A1,
CHST4, TAT, GXYLT1P4, MYL9, IQUB, CARHSP1, IDSP1, RP11-574E24.3, XKR7, RPL13AP7, NTS, ADGRG3, TRBC2, SCAMP1, CSNK1A1, CIMAP3, MDH1B, BACE1, PIGBOS1, ARIH2, SCGB1A1, SPECC1L-ADORA2A, KASH5, TLR2, FCGR2B,
NUTM2B, LAP3, RP11-1280N14.3, MCF2, ZSWIM8, LMNTD2, RP3-370M22.8, YWHAEP7, LMOD1, ANKRD20A7P, ZNF729, RAB40A, C6orf47, AC025263.3, RP11-697E2.6, RAB11FIP1, KRT23, RP11-231C14.6, RP11-456N14.6, SSX2, ONECUT1, WI2-1896O14.1, CLSTN2, TAOK1, CASP8AP2,
RASGRP1, MRPL35P3, PACRG, MTURN, RP1-131F15.2, ZNF839P1, BMS1P2, SYNM, FUOM, MT1X, LINC02881, MUC20, C2orf69, RP4-665N4.4, RP11-346J10.2, AC009963.3, TCAF2P1, CHFR, PMM2, CCDC150P1, RP11-613M10.8, GALNT8, KRT8P46, UBA52P7, RNASE3,
PDPK2P, CTA-246H3.8, FBXL9P, IRAK3, RP11-611O2.3, OLA1P2, DNAI4, UHRF2P1, GPN1, RP11-119D9.4, LMO7, CAPN5, LILRA3, RP11-392E22.9, UGT2B10, CERS6, AC092835.2, RP4-809F18.1, TAC3, RPRD1A, RBBP4P2, CTD-2313N18.7, IGHJ2, IGKV3OR2-268, EVC2,
SNTB1, CD99P1, CSPG4P13, LRRC37A15P, ST3GAL1P1, CCPG1, ACTMAP, AC073551.1, RP13-210D15.9, XIRP1, KRT18P60, ORM1, CD101, RP11-275F13.3, TNNI3K, IGHGP, RBAK, DNMBP, POMT1, ZNF705EP, PPP1R2, ALPL, MYBPC2, ENPP7P2, IGKV1D-33,
OR5BA1P, BPIFB9P, RPL23AP81, KRT18P7, RP11-756P10.3, ZBTB45P1, SMG1P6, ST6GALNAC6, SPDYE18, TRAPPC8, MAGEB17, SRSF8, SERTM2, RSU1P3, RP11-23J9.7, GCSHP3, TMEM139, AC004381.8, SIGLEC6, FAM90A1, PDXDC1, SGMS1, RAET1G, AP000769.1, PPP1R9B,
PKD1L3, MAL2, RP11-100G15.12, IGKJ5, UOX, RCAN3, TRIM71, TMOD1, CTC-250P20.2, DUS2, FEM1C, MYADML2, NAB1, AK1, AC243587.1, HMGN2P5, ADAM21, L3HYPDH, AGT, ILK, FAM238A, NIPAL4, SFTA3, MANBA, MRM2,
RP4-614O4.11, TRGV3, UBE2L2, MYH7, RP11-848G14.2, DDIT4L, RAB40AL, TPBGL, ABCB1, TRGV2, RP11-403P17.5, HMGN1P20, RP5-1173I20.1, SEC22B, MYADM, PPIL6, BLID, ACTG1P10, RP11-55J15.2, TRIM17, ANTXRL, UBE2L4, PRSS51, UBTFL8, TTN
